globoside biosynthetic process
Rattus norvegicus, Gene Ontology annotations

The chemical reactions and pathways resulting in the formation of gobliosides that begins with the synthesis of a tetrasaccharide core GalNAc-beta-1,3-Gal-alpha-1,4-Gal-beta-1,4-Glc-ceramide. This core can be further elongated with the sequential addition of various carbohydrate units.

Identifier: GO:0001576
Synonyms: globo-series glycosphingolipid biosynthesis; globoside anabolism; globoside biosynthesis; globoside formation; globoside synthesis
Parent terms: is a globoside metabolic process; is a glycosphingolipid biosynthetic process
Aspect: biological process
Evidence codes: IEA electronic annotation; ISO sequence orthology; ISS sequence or structural similarity

Genes annotated directly (3):
- A4galt (alpha 1,4-galactosyltransferase): acts upstream of or within, ISO
- St3gal2 (ST3 beta-galactoside alpha-2,3-sialyltransferase 2): involved in, ISS; ISO
- Plekha8 (pleckstrin homology domain containing A8): involved in, IEA; ISO
